Organism: Homo sapiens
Source: Probes & Drugs

Targets (14):
- CHRNA10 (cholinergic receptor nicotinic alpha 10 subunit): biochemical pActivity 6.47
- CHRNA2 (cholinergic receptor nicotinic alpha 2 subunit): biochemical pActivity 6.47
- CHRNA3 (cholinergic receptor nicotinic alpha 3 subunit): biochemical pActivity 6.47
- CHRNA4 (cholinergic receptor nicotinic alpha 4 subunit): biochemical pActivity 5.63
- CHRNA5 (cholinergic receptor nicotinic alpha 5 subunit): biochemical pActivity 6.47
- CHRNA6 (cholinergic receptor nicotinic alpha 6 subunit): biochemical pActivity 6.47
- CHRNA7 (cholinergic receptor nicotinic alpha 7 subunit): biochemical pActivity 6.47
- CHRNA9 (cholinergic receptor nicotinic alpha 9 subunit): biochemical pActivity 6.47
- CHRNB2 (cholinergic receptor nicotinic beta 2 subunit): biochemical pActivity 5.63
- CHRNB3 (cholinergic receptor nicotinic beta 3 subunit): biochemical pActivity 6.47
- CHRNB4 (cholinergic receptor nicotinic beta 4 subunit): biochemical pActivity 6.47
- SLC18A2 (solute carrier family 18 member A2): biochemical pActivity 5.7
- SLC6A3 (solute carrier family 6 member 3): biochemical pActivity 5.73
- SLC6A4 (solute carrier family 6 member 4): biochemical pActivity 6.82

Compound: PD183376
